Phenotype: increased tympanic ring size
Species: Mus musculus
Database: Mouse Genome Informatics, Mammalian Phenotype annotations of single-gene genotypes
Description: larger than average tympanic ring
Identifier: MP:0014562
Parent terms: is a abnormal tympanic ring morphology

Genes whose perturbation gives this phenotype (1):
- Fgf9 (fibroblast growth factor 9): Fgf9<Eks>/Fgf9<Eks> PMID:12140681
